microRNA set: SRSF1
Species: Homo sapiens
Database: miEAA, miRTarBase mature

microRNAs (96):
- hsa-miR-4436b-3p
- hsa-miR-3689d
- hsa-miR-6879-5p
- hsa-miR-6753-5p
- hsa-miR-6776-3p
- hsa-miR-4762-5p
- hsa-miR-6734-3p
- hsa-miR-4724-5p
- hsa-miR-4731-3p
- hsa-miR-4537
- hsa-miR-107
- hsa-miR-4424
- hsa-miR-9-5p
- hsa-miR-3941
- hsa-miR-608
- hsa-miR-4653-3p
- hsa-miR-6086
- hsa-miR-466
- hsa-miR-508-3p
- hsa-miR-6715a-3p
- hsa-miR-5583-5p
- hsa-miR-128-3p
- hsa-miR-6514-5p
- hsa-miR-3667-3p
- hsa-miR-766-3p
- hsa-miR-27b-3p
- hsa-miR-338-5p
- hsa-miR-6837-5p
- hsa-miR-34b-3p
- hsa-miR-6792-5p
- hsa-miR-10a-5p
- hsa-miR-183-3p
- hsa-miR-15a-5p
- hsa-miR-3129-3p
- hsa-miR-5692b
- hsa-miR-6880-5p
- hsa-miR-2114-3p
- hsa-miR-622
- hsa-miR-6782-5p
- hsa-miR-16-5p
- hsa-miR-4668-3p
- hsa-miR-4802-5p
- hsa-miR-377-3p
- hsa-miR-5692c
- hsa-miR-7-5p
- hsa-miR-424-5p
- hsa-miR-34c-3p
- hsa-miR-377-5p
- hsa-miR-7113-5p
- hsa-miR-508-5p
- hsa-miR-27a-3p
- hsa-miR-505-3p
- hsa-miR-15b-5p
- hsa-miR-103a-3p
- hsa-miR-4672
- hsa-miR-7843-5p
- hsa-miR-25-5p
- hsa-miR-6745
- hsa-miR-4709-3p
- hsa-miR-552-5p
- hsa-miR-550b-2-5p
- hsa-miR-423-3p
- hsa-miR-335-3p
- hsa-miR-3681-3p
- hsa-miR-6735-5p
- hsa-miR-33a-3p
- hsa-miR-6499-3p
- hsa-miR-607
- hsa-miR-744-5p
- hsa-miR-1255b-2-3p
- hsa-miR-1305
- hsa-miR-497-5p
- hsa-miR-1227-3p
- hsa-miR-149-5p
- hsa-miR-658
- hsa-miR-4801
- hsa-miR-500a-5p
- hsa-miR-4685-5p
- hsa-miR-6516-5p
- hsa-miR-5186
- hsa-miR-4252
- hsa-miR-7847-3p
- hsa-miR-363-5p
- hsa-miR-193b-3p
- hsa-miR-4632-5p
- hsa-miR-548c-3p
- hsa-miR-195-5p
- hsa-miR-6851-5p
- hsa-miR-216a-3p
- hsa-miR-6823-3p
- hsa-miR-6838-5p
- hsa-miR-4452
- hsa-miR-4651
- hsa-miR-155-5p
- hsa-miR-10b-5p
- hsa-miR-455-3p
